# favism

Organism: Rattus norvegicus
Source: Rat Genome Database disease ontology annotations
Evidence codes: ISO sequence orthology; ISS sequence or structural similarity

A glucosephosphate dehydrogenase deficiency characterized by a hemolytic reaction to consumption of broad beans.

Genes annotated directly (3):
- G6pd (glucose-6-phosphate dehydrogenase): ISO from ClinVar PMID:1008056; ISO from CTD PMID:12028056; ISO from ClinVar PMID:31602632; 1 more
- Cask (calcium/calmodulin dependent serine protein kinase): ISO from ClinVar PMID:25741868
- Ikbkg (inhibitor of nuclear factor kappa B kinase regulatory subunit gamma): ISO from ClinVar PMID:10480214

Identifier: DOID:13628
Synonyms: Favisms; nonspherocytic hemolytic anemia due to G6PD deficiency
Parent terms: is a X-linked monogenic disease; is a congenital nonspherocytic hemolytic anemia; is a glucosephosphate dehydrogenase deficiency; is a Plant Poisoning; is a Foodborne Diseases
